TRPS1 (transcriptional repressor GATA binding 1)
Homo sapiens, ChEA3 tissue library, hematopoietic

Content: genes co-expressed with the factor in samples of this tissue

Co-expressed genes (300):
TOMM20P2, CTB-60E11.12, SVIL2P, ITK, POU5F1P2, KRTAP5-11, AC003958.1, KRT41P, PRLH, BCAR1P2, BCAR1P1, TIMM9P3, ASNSP3, KRTAP20-4, RP11-63K6.5, CICP2, GGTLC1, RP1-90J20.10, CEACAMP7, BP-2171C21.2, RP11-686D22.6, PPP1R14BP5, THNSL1, OR6M2P, GAMTP2,
RP11-432M24.4, PHAF1, CTD-2302E22.5, NKX2-6, ABHD11, TRPA1, ARIH2OS, B4GALNT2, LMTK2, NFYB, OFD1P13Y, RP11-366N18.5, ANKRD20A18P, RP11-368E13.1, DEFB108D, FOXF2, RBM41, RP11-284H12.1, RP11-405P11.1, PXMP4, RP11-317P15.6, IFITM4P, MAP2K1P1, APBB1, TRBJ1-3,
DNAJA2, PFN1P9, ZNF891, STUM, ZBTB37, KB-1042C11.1, SPOP, C1orf56, RP11-397E7.4, OR9G4, GNB1L, PZP, SUCLA2P1, PDE4DIPP4, RP11-131M6.1, YRDC, CRTAM, CES3, RP11-419N10.6, ARMCX4, RP11-114F3.2, SH2D6, IMPA2, CTA-326K9.1, RP11-1H15.1,
LARP7P1, ATP6V0E1, PMM2P1, PIGPP3, FABP7P1, RAB11AP2, OLA1P3, USP34, OR51F3P, RP11-5O23.1, PPP2R5C, RP11-464I4.1, PDLIM1P4, RP11-820I16.2, HLA-V, RP11-341A22.1, ANGPTL8, PPP1CB, C20orf141, FAM86KP, ULBP2, IFT54, AC012354.8, MLXIPL, ZNF788P,
RP11-60E8.3, RP6-204F4.2, SLC25A31, MIER2, MCTP1, MTCO1P5, MTRNR2L7, NELL2, RPL7P7, SLC7A10, ZNF614, MLLT3, CTC-360J11.6, CFI, TOR1AIP2, ZNF449, SLFN12L, TEX36, PSG2, RP11-192B18.1, ZNF415P1, RP11-767C6.1, ZNF493, GHRHR, RP11-290L1.4,
INGX, OR7E90P, POPDC1, HIVEP2, RGPD5, TRAFD1, ASNSP1, PTBP2, RP11-334E6.2, ANKH, DEFA11P, ENPP7P11, DNAJA1P6, AC136352.1, AANAT, NRBP2, MTRNR2L13, AC005040.3, RETREG3, GGT6, RP11-769N22.2, NFIB, OR4A21P, EDA2R, MRPS21P1,
DLGAP1, LAGE3P1, CHEK2P2, FBLN7, RP4-635E18.9, MIDEAS, RP11-506K19.2, MT1DP, SCIN, CERKL, S100A16, LAYN, ANKRD28, IQUB, MYOCD, RP11-1113L8.2, FAM185A, TMEM95, PRAMEF1, SLX9P3, NHP2P2, CSMD3, RP11-435I3.1, RYKP1, CTC-543D15.1,
OR4E1, PRR27, RP11-402G3.5, RP11-560A7.1, SCFD1, GFRAL, RP11-1113L8.6, FITM2, RP11-274B21.12, RP11-231C14.8, SEL1L2, DNAL1, PABPC1P3, RP11-642E20.2, BMS1P17, BCRP1, CPHL1P, MMACHC, GPHRB, RP11-510N19.2, CD6, CREBRF, RP3-354N19.1, TCF23, CD109,
JAK3, OR5AL2P, DAZL, RP11-361F19.1, MCOLN3, IAH1, TMED8, CTD-2195M18.2, HIGD1AP6, PRR29, SYNPO2L, SULT2A1, PIGR, PAFAH1B2, FNIP1, ARID5B, RP11-75L1.2, AL139333.1, ANKRD29, MTND4LP10, OFD1P11Y, SVIL, RGS22, IGHV1-14, ACP4,
ZNF570, SPDYA, RP11-33O4.2, EPHA1, RP11-331G2.6, RPH3AL, NKTR, HAP1, TRGV2, ZNF843, ERN2, RP11-359P18.7, CCDC127, MOGAT3, ZYG11A, TXNDC15, ZNF84, SLCO1B3, AL049794.1, RPL9P7, CXorf58, BCLAF3, CTD-2228K2.2, STXBP4, TRBJ1-5,
PEBP1P3, NCOA3, KCTD6, FBXO32, PHB1P17, Z97634.3, ZNF271P, RP11-619A10.1, DGCR5, TOX, KCNG1, USP33, ADGRD1, SMG1P4, ARPC2, AC109486.1, RP13-130D24.1, NPFFR1, FIGN, MFSD6, CNN2P11, CICP12, HERC1, BMP7, SLX1B,
ATP6AP1L, MAGI2, TNFRSF11A, SETX, RP11-185H22.1, BCL2L14, RP11-1267H10.2, LRRC8C, DNAJC18, GPR12, KCNK3, PSIP1, NTRK3, ARL2BP, INPP4B, AL078584.1, DOCK5, RP11-229P13.2, PRELP, REPS1, OR7E8P, OR9A2, CCDC38, OAZ2, ACOT11
